Organism: Homo sapiens
Source: Enrichr library Rummagene kinases
Set type: gene sets mined from supplementary tables of open-access papers
Resource: https://rummagene.com/

Genes (62):
- ABCB11 (ATP binding cassette subfamily B member 11)
- ADAM22 (ADAM metallopeptidase domain 22)
- AHCYL2 (adenosylhomocysteinase like 2)
- ANK3 (ankyrin 3)
- ARHGAP18 (Rho GTPase activating protein 18)
- CACNA1A (calcium voltage-gated channel subunit alpha1 A)
- CDH10 (cadherin 10)
- COL24A1 (collagen type XXIV alpha 1 chain)
- COL5A2 (collagen type V alpha 2 chain)
- DCAF6 (DDB1 and CUL4 associated factor 6)
- DHX32 (DEAH-box helicase 32 (putative))
- DLG2 (discs large MAGUK scaffold protein 2)
- DMD (dystrophin)
- EGF (epidermal growth factor)
- EOGT (EGF domain specific O-linked N-acetylglucosamine transferase)
- EPHA7 (EPH receptor A7)
- FANCB (FA complementation group B)
- FGF14 (fibroblast growth factor 14)
- FUBP1 (far upstream element binding protein 1)
- GRID2 (glutamate ionotropic receptor delta type subunit 2)
- GRM8 (glutamate metabotropic receptor 8)
- HAS2 (hyaluronan synthase 2)
- HNRNPU (heterogeneous nuclear ribonucleoprotein U)
- IKZF2 (IKAROS family zinc finger 2)
- LAMA2 (laminin subunit alpha 2)
- LCA5 (lebercilin LCA5)
- MAP7 (microtubule associated protein 7)
- MBTPS2 (membrane bound transcription factor peptidase, site 2)
- NADK2 (NAD kinase 2, mitochondrial)
- NEK7 (NIMA related kinase 7)
- NFE2L3 (NFE2 like bZIP transcription factor 3)
- NHLH2 (nescient helix-loop-helix 2)
- NPHP3 (nephrocystin 3)
- NRCAM (neuronal cell adhesion molecule)
- NSD1 (nuclear receptor binding SET domain protein 1)
- ODAM (odontogenic, ameloblast associated)
- PANK2 (pantothenate kinase 2)
- PKIB (cAMP-dependent protein kinase inhibitor beta)
- PLAGL1 (PLAG1 like zinc finger 1)
- PRELID2 (PRELI domain containing 2)
- PTK2 (protein tyrosine kinase 2)
- PTPRZ1 (protein tyrosine phosphatase receptor type Z1)
- RFX3 (regulatory factor X3)
- RNPC3 (RNA binding region (RNP1, RRM) containing 3)
- RSPO2 (R-spondin 2)
- RYR2 (ryanodine receptor 2)
- SCAI (suppressor of cancer cell invasion)
- SDR16C5 (short chain dehydrogenase/reductase family 16C member 5)
- SEC24B (SEC24 homolog B, COPII component)
- SLC12A2 (solute carrier family 12 member 2)
- SLC38A4 (solute carrier family 38 member 4)
- SYTL2 (synaptotagmin like 2)
- TANC2 (tetratricopeptide repeat, ankyrin repeat and coiled-coil containing 2)
- TNRC6A (trinucleotide repeat containing adaptor 6A)
- TXNDC16 (thioredoxin domain containing 16)
- UGGT2 (UDP-glucose glycoprotein glucosyltransferase 2)
- USP24 (ubiquitin specific peptidase 24)
- USP25 (ubiquitin specific peptidase 25)
- USP38 (ubiquitin specific peptidase 38)
- VPS13B (vacuolar protein sorting 13 homolog B)
- VPS41 (VPS41 subunit of HOPS complex)
- ZDHHC17 (zDHHC palmitoyltransferase 17)

Set: PMC7299312-pgen.1008601.s017.xlsx-Endo I DM DE association-Unnamed 2 DMPK
Study: PMC7299312
